# Ollier disease

Organism: Homo sapiens
Source: Rat Genome Database disease ontology annotations
Evidence codes: EXP inferred from experiment; IAGP association of genotype and phenotype

A syndrome that is characterized by an asymmetric distribution of cartilagenous tumors, which may lead to skeletal deformities and limb-length discrepancy. This condition primarily affects the long bones and cartilage of the joints of the arms and legs, specifically the area where the shaft and head of a long bone meet.

Genes annotated directly (4):
- IDH2 (isocitrate dehydrogenase (NADP(+)) 2): EXP from CTD PMID:22057234
- IDH1 (isocitrate dehydrogenase (NADP(+)) 1): EXP from CTD PMID:22057234; IAGP from ClinVar PMID:25741868
- KDM4C (lysine demethylase 4C): IAGP from ClinVar PMID:25741868
- PTPN11 (protein tyrosine phosphatase non-receptor type 11): EXP from CTD PMID:20577567

Identifier: DOID:4624
Synonyms: chondrodysplasia with hemangioma; chondroplasia angiomatosis; dyschondrodysplasia with hemangiomas; dyschondroplasia; dyschondroplasia and cavernous hemangioma; enchondromatosis
Parent terms: is a syndrome; is a osteochondrodysplasia
